Organism: Homo sapiens
Source: miEAA, miRTarBase mature

microRNAs (50):
hsa-miR-122-5p, hsa-miR-1247-3p, hsa-miR-1273h-5p, hsa-miR-1288-5p, hsa-miR-1324, hsa-miR-149-3p, hsa-miR-153-3p, hsa-miR-1910-3p, hsa-miR-214-5p, hsa-miR-219a-2-3p, hsa-miR-24-3p, hsa-miR-26a-5p, hsa-miR-26b-5p, hsa-miR-30b-3p, hsa-miR-30c-1-3p, hsa-miR-30c-2-3p, hsa-miR-3122, hsa-miR-3166, hsa-miR-3689a-3p, hsa-miR-3689b-3p, hsa-miR-3689c, hsa-miR-3714, hsa-miR-383-3p, hsa-miR-3913-5p, hsa-miR-4284,
hsa-miR-450a-1-3p, hsa-miR-4722-5p, hsa-miR-4728-5p, hsa-miR-4755-3p, hsa-miR-4768-3p, hsa-miR-484, hsa-miR-486-3p, hsa-miR-5693, hsa-miR-615-3p, hsa-miR-6511a-5p, hsa-miR-6513-5p, hsa-miR-6514-3p, hsa-miR-6721-5p, hsa-miR-6779-5p, hsa-miR-6780a-5p, hsa-miR-6785-5p, hsa-miR-6788-5p, hsa-miR-6799-5p, hsa-miR-6811-3p, hsa-miR-6847-3p, hsa-miR-6883-5p, hsa-miR-7-5p, hsa-miR-7106-5p, hsa-miR-7977, hsa-miR-887-5p

microRNA set: HECTD3
